Relations of Homo sapiens TCF7L1 in curated interaction databases, through Pathway Commons

TCF7L1 interacts with BTF3 (BioGRID) [PMID 33644029]; CTBP2 (BioGRID) [PMID 30585266]; CTNNB1 (IntAct/BioGRID/HPRD) [PMID 11136974, 11266540, 15327769, 29540185]; DAZAP2 (BioGRID) [PMID 19304756]; IFNA4 (IntAct) [PMID 33179750]; NANOG (BioGRID) [PMID 26687479]; PJA2 (BioGRID) [PMID 30021253]; POU5F1 (BioGRID) [PMID 26687479]; TAF1 (BioGRID) [PMID 31753913].